microRNA set: AUCACUA
Species: Rattus norvegicus
Database: miEAA, miRBase Seed family mature

microRNAs (2):
rno-miR-34b-3p, rno-miR-34c-3p
